PcG protein complex
Rattus norvegicus, Gene Ontology annotations

A chromatin-associated multiprotein complex containing Polycomb Group proteins. In Drosophila, Polycomb group proteins are involved in the long-term maintenance of gene repression, and PcG protein complexes associate with Polycomb group response elements (PREs) in target genes to regulate higher-order chromatin structure.

Identifier: GO:0031519
Synonyms: Polycomb Group protein complex
Parent terms: is a nuclear protein-containing complex
Child terms with annotated genes: ESC/E(Z) complex (17); PRC1 complex (20); PR-DUB complex (4)
Aspect: cellular component
Evidence codes: IBA biological aspect of ancestor; IEA electronic annotation; ISO sequence orthology; ISS sequence or structural similarity

Genes annotated directly (11):
- Cbx7 (chromobox 7): part of, ISS; ISO
- Csnk2a1 (casein kinase 2 alpha 1): colocalizes with, ISS | part of, ISO
- Csnk2a2 (casein kinase 2 alpha 2): colocalizes with, IEA | part of, ISO
- Csnk2b (casein kinase 2 beta): colocalizes with, ISS | part of, ISO
- Pcgf1 (polycomb group ring finger 1): part of, ISS; IEA; ISO
- Pcgf6 (polycomb group ring finger 6): part of, ISS; IEA; ISO
- Pcgf6l1 (polycomb group RING finger protein 6 like 1): part of, IEA
- Ring1 (ring finger protein 1): part of, ISS; IBA; ISO
- Rnf2 (ring finger protein 2): part of, ISS; IBA; ISO
- Yy2 (YY2 transcription factor): part of, IBA
- Zfp42 (zinc finger protein 42): part of, IBA

Genes annotated directly: part of, ISO (9):
- Kdm2b (lysine demethylase 2B)
- Rybp (RING1 and YY1 binding protein)
- Skp1 (S-phase kinase-associated protein 1)
- Phc3 (polyhomeotic homolog 3)
- Yy1 (YY1 transcription factor)
- Pcgf2 (polycomb group ring finger 2)
- Scml2 (Scm polycomb group protein like 2)
- Bmi1 (BMI1 proto-oncogene, polycomb ring finger)
- Cbx8 (chromobox 8)

Genes annotated directly: part of, IEA; ISO (10):
Suz12, Ubap2l, Pcgf3, Pcgf5, Cbx2, Phc2, Phc1, Cbx6, Ezh2, Cbx4

Further genes annotated to more specific terms (23):
- Aebp2 (AE binding protein 2)
- Asxl1 (ASXL transcriptional regulator 1)
- Asxl2 (ASXL transcriptional regulator 2)
- Asxl3 (ASXL transcriptional regulator 3)
- Bap1 (BRCA1 associated deubiquitinase 1)
- Dnmt3l (DNA methyltransferase 3 like)
- Eed (embryonic ectoderm development)
- Epop (elongin BC and polycomb repressive complex 2 associated protein)
- Ezh1 (enhancer of zeste 1 polycomb repressive complex 2 subunit)
- Hdac2 (histone deacetylase 2)
- Jarid2 (jumonji and AT-rich interaction domain containing 2)
- LOC103692755 (polycomb group RING finger protein 2-like)
- LOC134479587 (polycomb group RING finger protein 2-like)
- Mtf2 (metal response element binding transcription factor 2)
- Phf1 (PHD finger protein 1)
- Phf19 (PHD finger protein 19)
- Rbbp4 (RB binding protein 4, chromatin remodeling factor)
- Rbbp4l1 (RB binding protein 4, chromatin remodeling factor like 1)
- Rbbp7 (RB binding protein 7, chromatin remodeling factor)
- Samd11 (sterile alpha motif domain containing 11)
- Samd7 (sterile alpha motif domain containing 7)
- Sirt1 (sirtuin 1)
- Trim37 (tripartite motif-containing 37)
